GO term: collagen fibril organization
Species: Drosophila melanogaster
Database: Gene Ontology annotations
Description: Any process that determines the size and arrangement of collagen fibrils within an extracellular matrix.
Identifier: GO:0030199
Synonyms: collagen fibril organisation; fibrillar collagen organization
Parent terms: is a extracellular matrix organization
Aspect: biological process
Evidence codes: IBA biological aspect of ancestor; IMP mutant phenotype; ISS sequence or structural similarity

Genes annotated directly (2):
- Plod (procollagen lysyl hydroxylase): involved in, ISS; IBA
- Pxn (Peroxidasin): involved in, IMP PMID:22842973
